Organism: Drosophila melanogaster
Source: FlyBase phenotype annotations (phenotypic class, or the anatomical structure affected)
Aspect: phenotypic class

Genes whose perturbation gives this phenotype (151):
- 5-HT1A: 5-HT1A<attP> (adult stage) PMID:30799021
- 5-HT2B: 5-HT2B<attP> (adult stage) PMID:30799021
- 5-HT7: 5-HT7<attP> (adult stage) PMID:30799021
- aay: aay<KG05974> (recessive) PMID:29915051
- Acer: Acer<Δ168> PMID:21270318; Acer<Δ164> PMID:21270318
- Alk: Alk<ts> PMID:26536237; Alk<ΔRA> (adult stage) PMID:38904987; Alk<ts> (recessive, heat sensitive) PMID:26536237
- aln: aln<2> (adult stage) PMID:37217484; aln<Δ-Gal4> (adult stage) PMID:37217484
- Aprt: Aprt<5> (adult stage) PMID:38700995
- AstA: AstA<attP> (adult stage) PMID:30799021
- AstA-R1: AstA-R1<attP> (adult stage) PMID:30799021
- AstA-R2 (Allatostatin A receptor 2): AstA-R2<attP> (adult stage) PMID:30799021
- beta4GalNAcTA: β4GalNAcTA<BG02565> PMID:18430954
- BG00080: BG00080<BG00080> PMID:18430954
- BG01744: BG01744<BG01744> PMID:18430954
- BG01907: BG01907<BG01907> PMID:18430954
- BG02419: BG02419<BG02419> PMID:18430954
- BG02439: BG02439<BG02439> PMID:18430954
- BG02466: BG02466<BG02466> (male limited) PMID:18430954
- bgm: bgm<1> PMID:25409104
- bin3: bin3<BG01416> (adult stage) PMID:28550012
- brp: brp<c04298> (adult stage) PMID:36469518; brp<+t83.4> (adult stage) PMID:36469518
- BTBD9: BTBD9<wlst2> (adult stage) PMID:22658601; BTBD9<wlst1> (adult stage, recessive) PMID:22658601
- Bx: Bx<BG01536> PMID:18430954
- Ca-alpha1T: Ca-α1T<Δ3> (adult stage) PMID:26647714; Ca-α1T<Gal4> (adult stage) PMID:26647714; Ca-α1T<Δ115> (adult stage) PMID:26647714; 2 more
- Calr: Calr<BG02566> PMID:18430954
- CanA-14F: CanA-14F<KO> PMID:21900555
- CanA1: CanA1<Act.UAS> PMID:21900555; CanA1<KO> PMID:21900555
- CanB: CanB<KO> PMID:21900555
- CanB2: CanB2<KO> PMID:21900555
- CCAP-R: CCAP-R<attP> (adult stage) PMID:30799021
- CCHa1 (CCHamide-1): CCHa1<attP> (adult stage) PMID:30799021
- CCHa1-R: CCHa1-R<attP> (adult stage) PMID:30799021
- CCHa2-R: CCHa2-R<attP> (adult stage) PMID:30799021
- Cdk1 (Cyclin-dependent kinase 1): Cdk1<T14A.Y15F.UASp.Venus> (RU486 conditional) PMID:26096977
- CG12477: CG12477<BG01986> (female limited) PMID:18430954
- CG13575: CG13575<attP> (adult stage) PMID:30799021
- CG13995: CG13995<attP> (adult stage) PMID:30799021
- CG31760: CG31760<attP> (adult stage) PMID:30799021
- CG32547: GulpR<attP> (adult stage) PMID:30799021
- CG4577 (uncharacterized protein): Spar<ΔExon1> (adult stage) PMID:38904987
- Chd64: Chd64<BG01376> PMID:18430954
- Clk: Clk<Jrk> PMID:24631345
- CrebB: CrebB<hs.572> PMID:11687816; CrebB<b.hs> PMID:11687816; CrebB<S162> PMID:11687816
- cry: cry<b> PMID:25148297
- cue: cue<2> PMID:25409104
- cyc: cyc<01> PMID:24631345
- CycA: CycA<C8LR1> (dominant) PMID:26096977
- DAT: DAT<fmn> PMID:24744368; DAT<fmn> PMID:23055946; DAT<fmn> (dominant) PMID:26096977
- dco: dco<L> (adult stage) PMID:35139068; dco<S> (adult stage) PMID:35139068
- Ddr: Ddr<MB11489> (adult stage, female) PMID:28550012
- Dh31: Dh31<KG09001> PMID:25455031; Dh31<51> (adult stage) PMID:27852781
- Dh44-R1: Dh44-R1<attP> (adult stage) PMID:30799021
- Dif: Dif<1> (adult stage) PMID:38629438
- dnc: Pde4<ML> PMID:11687816
- dnr1: dnr1<BG01565> PMID:18430954
- Dop1R1: Dop1R1<KOGal4> (adult stage) PMID:30799021; Dop1R1<attP.R> (adult stage) PMID:30799021
- Dop1R2: Dop1R2<MI08664> PMID:27487216; Dop1R2<KOGal4> (adult stage) PMID:30799021; Dop1R2<attP.R> (adult stage) PMID:30799021
- Dop2R: Dop2R<attP> (adult stage) PMID:30799021; Dop2R<KOGal4> (adult stage) PMID:30799021
- DopEcR: DopEcR<attP> (adult stage) PMID:30799021; DopEcR<KOGal4> (adult stage) PMID:30799021
- dpr13: dpr13<MB08759> (adult stage, female) PMID:28550012
- dyw: dyw<M2M1> (adult stage, female) PMID:31080079; dyw<per-STOP.dmpi8UP> (adult stage, female) PMID:31080079; dyw<M2M1> (adult stage, male) PMID:31080079; 1 more
- Eaat2: Eaat2<e04636> PMID:30416062; Eaat2<n1> PMID:30416062; Eaat2<e00569> PMID:30416062
- EcR: EcR<V559fs> (dominant) PMID:20215472; EcR<A483T> (dominant) PMID:20215472; EcR<F288Y> (dominant) PMID:20215472; 1 more
- fabp: fabp<hs.PG> (heat sensitive) PMID:21298037
- Fbxl4: Fbxl4<e02322> (adult stage) PMID:29174887; Fbxl4<Δ45> (adult stage) PMID:29174887
- Fmr1: Fmr1<Δ50M> PMID:23595750; Fmr1<Δ50M> PMID:19228950
- GABA-B-R3: GABA-B-R3<attP> (adult stage) PMID:30799021
- Gabat: Gabat<PL00338> PMID:24637426; Gabat<f01602> PMID:24637426
- Gat (GABA transporter): Gat<33-1> (adult stage) PMID:35303417
- Gba1b: Gba1b<MB03039> PMID:28286087
- Hk: Hk<1> PMID:20429945; Hk<Y> PMID:20429945; Hk<2> PMID:20429945
- homer: homer<R102> PMID:22532843
- Ih: Ih<f03355> PMID:22314484
- Ilp2: Ilp2<1> (adult stage) PMID:34998032
- inc (insomniac): inc<f00285> (recessive) PMID:22196332; inc<1> (recessive) PMID:22196332; inc<1> (adult stage) PMID:28558011; 4 more
- iPLA2-VIA: iPLA2-VIA<null> (progressive) PMID:31548400
- Itgbn: Itgbn<BG01037> PMID:18430954
- kirre: kirre<MB00990> (adult stage) PMID:28550012
- lncRNA:yar: lncRNA:yar<ΔHR2> PMID:21775470; lncRNA:yar<Δ1A-2> PMID:21775470; lncRNA:yar<ΔHR1> PMID:21775470
- Lztr1: Lztr1<MB12128> (male) PMID:32339168
- mAcon1: mAcon1<A259T> (adult stage, dominant) PMID:38007539
- mbt: mbt<P1> (adult stage) PMID:34125184
- Men: Men<BG01628> PMID:18430954
- mGluR: mGluR<PPGTRF> (adult stage) PMID:31418019; mGluR<112b> (adult stage) PMID:31103635
- Mip: Mip<attP> (adult stage) PMID:30799021
- mld: mld<DTS3-1> (dominant, female) PMID:20215472
- mt:ATPase6: mt:ATPase6<1> (adult stage) PMID:30868108
- mtgo: mtgo<MB05860> (adult stage, female) PMID:28550012
- mth: mth<attP> (adult stage) PMID:30799021
- mthl11: mthl11<attP> (adult stage) PMID:30799021
- mthl3: mthl3<attP> (adult stage) PMID:30799021
- nAChRalpha1: nAChRα1<attP> (adult stage) PMID:30799021
- nAChRalpha2: nAChRα2<attP> (adult stage) PMID:30799021
- nAChRalpha4: nAChRα4<rye> PMID:24497543; nAChRα4<rye> (dominant) PMID:24497543
- nAChRbeta1: nAChRβ1<attP> (adult stage) PMID:30799021
- nAChRbeta2: nAChRβ2<attP> (adult stage) PMID:30799021
- nemy: nemy<BG01007> (male limited) PMID:18430954
- Nf1: Nf1<P1> (adult stage) PMID:26896440
- Nipped-B: Nipped-B<407> (adult stage) PMID:26544867; Nipped-B<292.1> (female) PMID:26544867
- nkt (noktochor): nkt<L2-11> PMID:31353186
- Nlg4: Nlg4<LL01874> PMID:24068821
- Nmdar2: Nmdar2<attP> (adult stage) PMID:30799021
- NPF: NPF<SK2> (calorie restriction conditional) PMID:28636933
- Nplp3: Nplp3<attP> (adult stage) PMID:30799021
- nur: nur<2> (recessive, conditional) PMID:30705188
- Oamb (Octopamine receptor in mushroom bodies): Oamb<584> PMID:20223202; Oamb<286> PMID:20223202; Oamb<del> (adult stage) PMID:30799021
- Oct-TyrR: Oct-TyrR<KOGal4> (adult stage) PMID:30799021
- Octbeta1R: Octβ1R<attP> (adult stage) PMID:30799021
- Octbeta2R: Octβ2R<KOGal4> (adult stage) PMID:30799021; Octβ2R<f05679> PMID:20223202; Octβ2R<attP> (adult stage) PMID:30799021
- Octbeta3R: Octβ3R<KOGal4> (adult stage) PMID:30799021
- Oga: Oga<KO> (adult stage) PMID:39535175
- para: para<GEFS+> (dominant) PMID:26361221; para<GEFS+> (chemical conditional) PMID:26361221
- park: park<1> (adult stage) PMID:31138137
- Pburs: Pburs<attP> (adult stage) PMID:30799021
- per: per<01> PMID:24631345
- Pfrx: Pfrx<BG02003> PMID:18430954
- pico: pico<BG01277> PMID:18430954
- PK1-R: PK1-R<attP> (adult stage) PMID:30799021
- PK2-R2: PK2-R2<attP> (adult stage) PMID:30799021
- Pp2B-14D: Pp2B-14D<KO> PMID:21900555
- qvr: qvr<EY04063> PMID:24613312; qvr<EY04063> PMID:24637426
- Rab27: Rab27<Gal4-KO> PMID:22000105
- Rdl: Rdl<CB2> (dominant, male) PMID:32339168
- rho-5: rho-5<KO1> (recessive) PMID:21439629
- rpr: rpr<UAS.C> (conditional) PMID:20156206
- rush: rush<BG02602> PMID:18430954
- rut (rutabaga): Adcy1<rut-2080> (adult stage) PMID:39333212; Adcy1<rut-1> PMID:11687816
- Sdc: Sdc<BG02774> (adult stage) PMID:20585652
- Sema5c: Sema5c<BG01245> PMID:18430954
- Sh: Sh<mns> PMID:24613312
- SIFa: SIFa<3> (recessive) PMID:29590612; SIFa<2> (recessive) PMID:29590612; SIFa<1> (recessive) PMID:29590612
- Sik3: Sik3<48> PMID:27806374
- sni: sni<1> (adult stage) PMID:40108451
- sra: sra<GS3080> PMID:21900555; sra<KO> PMID:21900555
- stan: stan<attP> (adult stage) PMID:30799021
- Sting: Sting<L76GfsTer11> (adult stage) PMID:39688951
- sxc: sxc<C941Y> (adult stage) PMID:39535175
- tai: tai<BG02009> PMID:18430954
- tara: tara<s132> (recessive) PMID:26096977; tara<d40> PMID:26096977; tara<e01264> (dominant) PMID:26096977; 1 more
- Tbh: Tbh<nM18> (adult stage) PMID:30799021
- tim: tim<01> PMID:25148297; tim<01> PMID:24631345
- Tk: Tk<attP> (adult stage) PMID:30799021
- TkR86C: TkR86C<attP> (adult stage) PMID:30799021
- TkR99D: TkR99D<attP> (adult stage) PMID:30799021
- Trhn (Tryptophan hydroxylase neuronal): Trhn<attP> (adult stage) PMID:30799021
- trsn: trsn<EY06981> (adult stage, nutrition conditional) PMID:27020744; trsn<Δ> (adult stage, nutrition conditional) PMID:27020744
- ttk (tramtrack): ttk<BG01491> (male limited) PMID:18430954
- TyrRII: TyrRII<KOGal4> (adult stage) PMID:30799021
- Uhg4: Uhg4<208-ΔG> (adult stage) PMID:36451091; Uhg4<208-ΔA> (adult stage) PMID:36451091; Uhg4<208-ΔF> (adult stage) PMID:36451091
- VAChT: VAChT<MB06338> (adult stage) PMID:28550012
- wake: wake<D2> (adult stage) PMID:35303417; wake<3-10> (dominant) PMID:26131556; wake<EY02219> (recessive) PMID:24631345; 3 more

Further genes annotated to more specific terms (14):
- cac (cacophony)
- Daao2 (D-amino acid oxidase 2)
- Ilp5 (Insulin-like peptide 5)
- mir-276a (mir-276a stem loop)
- mir-276b (mir-276b stem loop)
- Nmdar1 (NMDA receptor 1)
- Obp56h (Odorant-binding protein 56h)
- plum (plum)
- Rel (Relish)
- rumpel (rumpel)
- Shmt (Serine hydroxymethyl transferase)
- speck (speck)
- Srr (Serine racemase)
- Srrm234 (Serine-arginine repetitive matrix 2/3/4)

Phenotype: abnormal sleep
Phenotype that is any abnormality in sleep (GO:0030431). 'sleep' is defined as: 'Any process in which an organism enters and maintains a periodic, readily reversible state of reduced awareness and metabolic activity. Usually accompanied by physical relaxation, the onset of sleep in humans and other mammals is marked by a change in the electrical activity of the brain.'
Identifier: FBcv:0000705
Synonyms: sleep defective
Parent terms: is a phenotype
Child terms with annotated genes: increased sleep (15); decreased sleep (23)
